Organism: Saccharomyces cerevisiae S288C
Source: Alliance of Genome Resources disease annotations
Evidence codes: IEA electronic annotation

Associated genes (1):
- SMB1 (mRNA splicing protein SMB1): implicated via orthology, IEA based on SNRPB (Hsa), Snrpb (Mmu)

Disease: cerebrocostomandibular syndrome
A syndrome characterized by severe micrognathia, posterior rib and palate defects, and often intellectual disability that has material basis in heterozygous mutation in SNRPB on 20p13.
Identifier: DOID:0111248
Synonyms: CCMS; CCM syndrome; cerebrocostomandibular-like syndrome; cerebro-costo-mandibular syndrome; rib gap defects with micrognathia; SNRPB-RELATED CONDITION
Parent terms: is a autosomal dominant disease; is a intellectual disability; is a syndrome; is a Micrognathism
